Organism: Homo sapiens
Source: ChEA3 tissue library, other lower GI
Content: genes co-expressed with the factor in samples of this tissue

Co-expressed genes (300):
OR5P3, OR5P2, TEX47, OR5P4P, PAICSP4, ZNF804B, SOX21, PPP1R3A, RP11-424I3.1, PAX9, LHX8, TXNP5, AP000857.2, TMPRSS11A, GRHL3, OR5E1P, MTND4LP9, RPL18AP14, DPPA2P1, HNRNPCP6, FBN2, DUTP3, IL1RAPL2, ANKRD20A10P, CAPNS2,
RP11-292B8.2, CTB-56J15.1, RPS3AP42, USP9YP28, TATDN2P3, LDHAL6DP, TEX15, AGKP1, RP11-119H12.4, IBSP, GPR87, OR5P1P, VN1R76P, RBM17P3, YWHAQP9, RANP2, TBX5, TP63, OFD1P4Y, PTPRZ1, FAT3, OVCH2, NFU1P2, RBM17P2, NDUFB4P2,
SGO1P1, ST13P16, IL1RAPL1, SLITRK6, COL21A1, CAPNS1P1, RP11-656G20.1, HINT2P1, GPR139, DMRTA2, DRD1, GFRA1, RP11-556O9.3, RP11-479F13.1, OR52E7P, TBX18, DNAJA1P4, PSMA6P1, RP11-777B9.1, RP6-60B16.1, CFL1P7, GABRA1, SDAD1P4, SEPTIN14P12, RP1-62D2.4,
RP11-169K19.1, CDY4P, RP11-160H12.3, AC021876.4, RP11-232D9.4, RP11-119H12.3, SH3GL3, NWD2, AC002127.2, FAT4, RP11-311B14.1, RARB, RP11-777B9.5, RAD51AP2, LRRTM3, RBM17P1, H1-6, FOXP2, RPL17P19, SERPINE4P, AC005307.3, LSM1P1, CTC-830E23.1, PDE5A, GOT2P1,
OXGR1, CTD-2530H12.5, SNX2P2, RP1-106C24.1, RP11-673D15.8, KRT4, ZNF385D, RPE65, NKX6-1, RP11-111A24.2, RP11-576C2.1, MTND6P32, EIF4A1P12, CTD-2146O16.1, RPS15AP3, ALK, LUZP2, CNTNAP4, RP11-5N19.3, AC019070.1, CENPUP2, AC098592.7, RP11-618N24.1, EFL1P1, NEUROD4,
STOX2, KCNQ5, HNRNPA1P72, ACTR6P1, RP11-491H9.3, OR10A3, PKP1, KCNT2, RP11-209D20.2, RP11-87N24.1, CTD-2339M3.1, KIAA0408, SCEL, PSMA6P4, ZNF804A, MEOX2, ZMAT4, RBMS3, RP11-342L8.2, TMEFF2, SLC66A2P1, MTCYBP32, EPHA3, HS3ST5, ARPP21,
CADM2, R3HDM2P1, ZNF285CP, NDUFB11P1, FRMPD4, AC133141.1, HS6ST2, RP11-526I8.2, CNTNAP2, HMGCLL1, FAM47A, SCN7A, NEK4P1, CDK6, MAGEE2, RP11-17G11.1, SEMA3C, ELF5, SNRPGP1, SRY, BMP15, RP11-415D17.1, RP11-753G20.2, SLC5A7, PCDH18,
HIGD1AP17, GABRB2, NRXN1, NUDT19P4, HAUS1P3, RPL23AP33, HADHAP1, MDGA2, ARL2BPP5, KCNH8, IRS4, RP11-365D23.2, PLAG1, RP11-261B23.2, RP11-797J4.1, FBN1, EGFEM1P, NPM1P8, GRIK3, NEXMIF, NRK, RP11-484D4.3, BNC2, RP11-381E24.4, PEG3,
HAPLN1, AMELX, MAPK10, ASCL1, RP11-395M19.1, SHH, GAPDHP55, DUTP2, RP11-762B21.5, ANOS1, RP11-459D20.1, SORCS3, MTND1P6, HDAC1P1, MEIS2, SLITRK5, CTC-303L1.1, ADGRL3, RP11-1008M1.1, CTD-2566J3.2, MTCYBP2, CNMD, PAX1, ADGRL2, RP11-713H12.2,
RPL36AP33, DSCAM, NTRK2, RAB9B, GPR22, SOX11, RP11-211N8.6, SLITRK1, ACTR3BP4, AC009474.1, RNF11P2, CNTNAP3B, ELAVL2, JAKMIP2, OGN, CA10, RP13-395E19.4, PGAM1P9, PKIA, CDH26, RP5-1173P7.1, RP11-85L21.5, WDR49, ITGA8, CISD1P1,
RP11-351O1.3, ANLN, RP11-345E19.2, TAS2R50, PPP1R12A, GABRB1, SPARCL1, SCAND3P1, ZEB2, SSBP2, RALGPS2, RPL21P109, GLYATL1P2, KCNH7, PATE3, RP11-211A18.1, CTD-2265D6.2, RP11-328J14.2, TAS2R43, DSC3, ANK2, AGTR2, LYPD6B, HNRNPA1P29, SIM2,
RP11-638L3.2, RBM22P1, BRCA2, WNK3, TMEM178B, CTNNA3, CACYBPP1, RPL31P60, RTTN, ROR1, LIFR, RP11-272L13.4, RP11-75A9.1, CTD-3018O17.6, PDE1C, LRRN3, RP11-353J17.3, HMGB1P28, RPA2P1, RP11-707M1.1, AC002429.4, FOXG1, NMTRQ-TTG12-1, RP11-90E9.1, UTY

Transcription factor: SOX2 (SRY-box transcription factor 2)
